PMC9701408-12935 2022 2792 MOESM1 ESM.pdf-8-ACVR1 ACVR1
Homo sapiens, Enrichr library Rummagene kinases

Study: PMC9701408
Set type: gene sets mined from supplementary tables of open-access papers
Resource: https://rummagene.com/

Genes (16):
- IFITM3 (interferon induced transmembrane protein 3)
- GDF15 (growth differentiation factor 15)
- SYCP3 (synaptonemal complex protein 3)
- ZP3 (zona pellucida glycoprotein 3)
- DDX4 (DEAD-box helicase 4)
- PRDM1 (PR/SET domain 1)
- DMC1 (DNA meiotic recombinase 1)
- WNT5A (Wnt family member 5A)
- SOX17 (SRY-box transcription factor 17)
- DND1 (DND microRNA-mediated repression inhibitor 1)
- ITGB1 (integrin subunit beta 1)
- KIT (KIT proto-oncogene, receptor tyrosine kinase)
- CXCR4 (C-X-C motif chemokine receptor 4)
- NANOS3 (nanos C2HC-type zinc finger 3)
- ROR2 (ROR family WNT receptor 2)
- IFITM2 (interferon induced transmembrane protein 2)
